Gene set: abnormality of dental structure
Species: Homo sapiens
Database: Harmonizome dataset HPO Gene-Disease Associations
Description: An abnormality of the structure or composition of the teeth. (Human Phenotype Ontology, HP_0011061)
Link: http://compbio.charite.de/hpoweb/showterm?id=HP:0011061
Set type: phenotype
Association: gene-phenotype associations by mapping disease genes to disease phenotypes
Measurement: association by data aggregation

Genes (212):
ADGRV1, AGA, AIRE, AKT1, ALDH3A2, ALPL, AMELX, ANKRD11, AP3B1, APC, ARVCF, ATP6V0A2, ATR, ATRIP, BAZ1B, C12orf57, CA2, CARD9, CAV1, CCDC8, CCN2, CCR6, CDH23, CDH3, CEP152,
CHD7, CIB2, CLCN7, CLDN1, CLEC7A, CLIP2, CNNM4, COG6, COL17A1, COL1A1, COL1A2, COL3A1, COL7A1, COMT, COX4I2, COX7B, CPAP, CREBBP, CRLF1, CTC1, CTSK, CUL7, CYP27B1, DHCR7, DKC1,
DLX3, DSPP, DST, EDA, ELANE, ELN, ENAM, EP300, ERCC4, ERCC6, ERCC8, FAM20A, FAM20C, FERMT1, FGF10, FGF23, FGF3, FGFR2, FGFR3, FKBP10, FLII, FLNB, GALNS, GALNT3, GATA1,
GCM2, GJA1, GJB2, GJB6, GLB1, GNAS, GP1BB, GTF2I, GTF2IRD1, HCCS, HIRA, HLA-DRB1, HRAS, IFT122, IFT43, IKBKG, IL17F, IL17RA, IRF5, ITGA6, ITGB4, KCNJ2, KIF7, KL, KLK4,
KRAS, KRT14, KRT16, KRT17, KRT5, KRT6A, KRT6B, LAMA3, LAMB3, LAMC2, LIFR, LIMK1, LMNA, LRP4, MBTPS2, MMP1, MMP13, MMP20, MPLKIP, MT-CO1, MT-CO2, MT-CO3, MT-ND1, MT-ND4, MT-ND5,
MT-ND6, MT-TF, MT-TH, MT-TL1, MT-TQ, MT-TS1, MT-TS2, MT-TW, MYO7A, NDN, NECTIN1, NECTIN4, NF1, NHP2, NOP10, NTRK1, OBSL1, OCRL, ODAPH, OFD1, PAX1, PCDH15, PCNT, PDZD7, PEPD,
PHEX, PIK3R1, PLEC, POLR1C, POLR1D, PORCN, PPIB, PTCH1, PTDSS1, PTEN, PTH1R, RAI1, RBBP8, RBM28, RFC2, ROGDI, RTEL1, RUNX2, SACK1H, SAT1, SBDS, SEC23A, SEMA3E, SERPINH1, SHOC2,
SLC24A4, SLC29A3, SMOC2, SNRPN, STAT1, TBCE, TBL2, TBX1, TCIRG1, TCOF1, TERC, TERT, TGFB1, THOC6, TINF2, TMEM165, TNFSF11, TP63, TRAF3IP2, TRPS1, TRPV3, TSC1, TSC2, UBR1, UFD1,
UROS, USB1, USH1C, USH1G, USH2A, VDR, WDR19, WDR35, WDR72, WHRN, WRAP53, ZNF469
